Organism: Mus musculus
Source: miEAA, miRWalk GO mature

microRNAs (4):
- mmu-miR-17-5p
- mmu-miR-9-5p
- mmu-let-7b-5p
- mmu-miR-362-5p

microRNA set: GO0005537 mannose binding
